purine nucleobase transmembrane transporter activity
Schizosaccharomyces pombe, Gene Ontology annotations

Enables the transfer of purine nucleobases, one of the two classes of nitrogen-containing ring compounds found in DNA and RNA, from one side of a membrane to the other.

Identifier: GO:0005345
Synonyms: purine base transmembrane transporter activity
Parent terms: is a nucleobase transmembrane transporter activity
Child terms with annotated genes: adenine transmembrane transporter activity (1); guanine transmembrane transporter activity (1); xanthine transmembrane transporter activity (1)
Aspect: molecular function
Evidence codes: IBA biological aspect of ancestor

Genes annotated directly (1):
- SPOM_SPBC887.17 (transmembrane transporter): enables, IBA

Further genes annotated to more specific terms (1):
- SPOM_SPAC1399.01C (transporter)
